Disease: methylmalonic acidemia cblB type
Species: Xenopus tropicalis
Database: Alliance of Genome Resources disease annotations
Description: A methylmalonic acidemia characterized by autosomal recessive inheritance, defects in the synthesis of AdoCbl, vitamin B12 therapy responsiveness and that has material basis in homozygous or compound heterozygous mutation in the MMAB gene on chromosome 12q24.
Identifier: DOID:0060743
Synonyms: cblB methylmalonic acidemia; cobalamin B disease; MACB; methylmalonic aciduria cblB type; methylmalonic aciduria, vitamin B12-responsive, due to defect in synthesis of adenosylcobalamin--cbl B; methylmalonic aciduria, vitamin B12-responsive, due to defect in synthesis of adenosylcobalamin, cblB complementation type
Parent terms: is a methylmalonic acidemia
Evidence codes: IEA electronic annotation

Associated genes (1):
- mmab (metabolism of cobalamin associated B): implicated via orthology, IEA based on MMAB (Hsa)
